Organism: Xenopus tropicalis
Source: Gene Ontology annotations
Aspect: molecular function
Evidence codes: ISS sequence or structural similarity

Genes annotated directly (1):
- slc32a1 (solute carrier family 32 member 1): enables, ISS

Further genes annotated to more specific terms (7):
slc6a11, slc6a8, XB5944457, slc6a6, slc6a1, slc6a8l, slc6a12

GO term: gamma-aminobutyric acid transmembrane transporter activity
Enables the transfer of gamma-aminobutyric acid from one side of a membrane to the other. Gamma-aminobutyric acid is 4-aminobutyrate (GABA).
Identifier: GO:0015185
Synonyms: 4-aminobutanoate transporter activity; 4-aminobutyrate transporter activity; GABA transporter activity
Parent terms: is a amino acid transmembrane transporter activity; is a carboxylic acid transmembrane transporter activity
Child terms with annotated genes: gamma-aminobutyric acid:sodium:chloride symporter activity (7); gamma-aminobutyric acid:proton antiporter activity (1)
